PD139623
Homo sapiens, Probes & Drugs

Targets (4):
- TGM3 (transglutaminase 3): covalent
- TGM2 (transglutaminase 2): covalent; biochemical pActivity 6.3
- TGM1 (transglutaminase 1): biochemical pActivity 4.85
- F13A1 (coagulation factor XIII A chain): covalent; biochemical pActivity 6.02
